# L-proline biosynthetic process

Organism: Macaca mulatta
Source: Gene Ontology annotations
Aspect: biological process
Evidence codes: IBA biological aspect of ancestor; IEA electronic annotation

The chemical reactions and pathways resulting in the formation of L-proline, an L-enantiomer of a chiral, cyclic, nonessential alpha-amino acid found in peptide linkage in proteins.

Genes annotated directly (3):
- F6ZGT2: involved in, IBA; IEA
- NOXRED1 (NADP dependent oxidoreductase domain containing 1): involved in, IBA
- PYCR1 (pyrroline-5-carboxylate reductase 1): involved in, IBA; IEA

Genes annotated directly: involved in, IEA (5):
- ALDH18A1 (aldehyde dehydrogenase 18 family member A1)
- PYCR3 (pyrroline-5-carboxylate reductase 3)
- LOC697008 (pyrroline-5-carboxylate reductase 2 pseudogene)
- OAT (ornithine aminotransferase)
- PYCR2 (pyrroline-5-carboxylate reductase 2)

Identifier: GO:0055129
Parent terms: is a L-proline metabolic process; is a glutamate family amino acid biosynthetic process
